# PMC9437808-mmc3.xlsx-IPA Upstream regulators-IPA Upstream Regulator Analysis Up Regulated Genes Following LPS Treatment

Organism: Homo sapiens
Source: Enrichr library Rummagene signatures
Set type: gene sets mined from supplementary tables of open-access papers
Resource: https://rummagene.com/

Labelled up (2039):
EGLN3, FGFR1, PRKD1, ALDH1A2, MDGA2, ABCD2, CD200R1L, BMI1, SELPLG, CA4, SARM1, RASSF10, TRRAP, IFNL2, IL3RA, ATP8A2, FRAT1, REG3A, ZMPSTE24, GFI1B, RPS6KB2, SYVN1, C5AR1, BMP2, SBDS,
HLX, IKBKE, PRDM1, ZC3H14, ENO1, PPP2CA, ZFPM1, WWTR1, CCNA2, WFDC1, USP36, MAP3K1, VIP, HRAS, CLEC11A, USP22, ANG, CEBPA, GRN, TLR5, PTH, CTBP1, SLC52A2, NPPA, CSH1,
NUCLEOLIN, H2AZ1, PPIF, KDM4C, MET, PRSS3, USP42, NCOR1, PPP3CB, PTPRJ, NLRC5, DDR1, SERPINE2, CUL4B, ARRB2, SH2B3, IL17F, AKT1, PELP1, JDP2, SH2B2, NOD2, IL31RA, UBA7, ISG15,
FSTL1, SRSF2, HCAR3, IL11RA, CXCL12, IL11, INHBE, MAP2K6, ULBP1, KRT17, RABL6, BAG1, POU2F2, PPY, EPO, GPR42, MAPK7, CD40, MAP3K5, SGPP1, EHD4, CYP2J2, CBR1, HTR7, TAP1,
HGF, IFIH1, INHBA, SMAD1, RASSF1, TNFRSF9, TNFSF12-TNFSF13, MAVS, NR4A1, GHRHR, BTK, FZR1, POR, IL1A, TRIB2, LMO4, PTGES, GPSM3, FAT1, ZNF148, TOR2A, CXCL1, DNAJB4, LTBR, GPER1,
PTGFR, CXXC1, RDH8, ESRRB, IL12A, KDM3A, CDKN1A, MEIS1, STAM, FBXL12, HPSE, IRF4, STAP2, DNMT3A, CXCR2, MSC, CEBPB, EDNRA, CLU, TRPV1, PTEN, BCL2, WNT1, TSC22D1, ZC3H12A,
SART1, ACVR2A, CCNI, PNPT1, MC3R, GATA4, RPTOR, DNMT1, PCYT1A, GNPAT, CDC42, IL12B, USP2, KLB, CTLA4, GSK3A, NCOR2, F3, HBP1, MYBPC1, SQSTM1, UGCG, IL22RA2, SMPD2, BRCA1,
ZBP1, NCOA3, TERT, MACROD1, WDR13, IL31, POSTN, SETD2, ANXA2P2, UBR5, HDAC2, SLC1A1, SLC25A13, ACTL6A, CSTB, TNRC6A, CCR5, C6, TSLP, NOS1, KCNK9, FLI1, EIF2AK2, RRP1B, IL2RG,
FBXL5, THBD, AVP, TGFB1I1, ACVR1C, NCAM1, LTB4R, A2M, ZNF106, HIVEP2, VCAN, TREX1, PPP1R1B, HDAC6, CD3E, ING4, KEAP1, CXCL10, TNFRSF12A, UCP2, GPHA2, STIM1, MPL, IL10RB, RGCC,
CREM, RBL1, NPSR1, MAT1A, IL10RA, EPGN, MB, SCGB1A1, PARP9, TAF4, IL1RAP, NCK2, MMP1, CYP2C9, CNOT9, TRIM37, MOGAT1, LEP, GLP1R, PIM1, PTAFR, NR2E1, BORCS8-MEF2B, MEN1, ETV5,
F2RL3, WASH3P, FOXO4, UTP18, NEK6, TBX2, MRGPRX3, ARMC10, ELANE, SOAT1, RIGI, FAAH, TLR3, CTSC, IL17B, ORMDL3, AOC3, DUSP5, ABCG1, TACR1, THBS4, RGS10, TRIM50, NOSTRIN, MAGEA8,
NFE2L2, SAFB2, LECT2, STAT5B, CCND1, ACOX1, XRCC2, CRY1, EZR, KDM5B, CLCF1, EBF4, MAPK13, NFKBIB, PLK1, NOSIP, SMAD7, F13A1, CAT, MEOX2, TFAP2C, IFNA6, PPARG, ANKRD17, PIAS1,
ZMIZ2, STAT5A, ARG1, HDAC11, MXI1, GAB2, SOCS6, ULBP2, UXT, EPCAM, TFF1, NEDD9, IPMK, CRTAP, CTSB, PLCG1, TCIM, NRAS, EIF2AK4, MAPK9, KIF11, CRH, SRSF3, BAP1, LIPE,
CCL22, PTTG1, PIAS3, NKIRAS1, MACROH2A1, KLF3, CTSG, NEDD4, CD47, DNASE2, KIT, AURKAIP1, DVL1P1, IL17A, HSP90B2P, IFI30, TOPBP1, FN1, OSTM1, MAGEA9B, TRPM3, GPR84, P2RY2, RIPK3, CYBB,
GPX1, CD24, MICU1, HSP90B1, BRIP1, PDCD4, PDE3A, GJA1, CLEC2D, ICAM1, SIGLEC16, PRKCD, GLIPR1, GLRX, CDKN1B, SCML2, SLC16A2, SIGIRR, SOX3, TIGAR, GHR, SOD2, SNCA, HPGD, IL4,
MAP2K3, BIRC3, BATF2, JMJD1C, ANGPT1, FADD, ZBTB33, PRNP, NELFE, COL4A2, NOD1, NLRP3, CCNE1, NF2, BGN, IRAK4, FCER1A, TGFB3, WT1, ARRB1, PLAU, HNF4A, TIRAP, PELI1, S100A8,
PPP2R5C, BNIP3L, BRCA2, KHSRP, NCK1, NCOA2, S100A11, GCLC, CGAS, XDH, IFNA13, SRD5A2, GRAPL, NR1H3, KLF5, FOXO1, BCOR, TRIM25, POLDIP3, AHR, IFNG, PTBP1, CYP2E1, GRP, ANGPTL4,
PTGER2, PHF8, IFNAR2, SLC9A1, CEBPE, HOXB4, PTGES2, PTPRC, SOX4, PKD2, NCF1B, TIFA, CSF3, TFAP4, NUCB2, GRAP, EIF2AK3, ITGAX, ALB, GCLM, SMURF2, SCD, SPI1, SLC9A3, MAGEA9,
TET2, IL4R, TRAF6, RAPGEF1, LILRA2, PRKCI, ADORA2B, JADE1, CASP8, EIF4EBP1, TBL1X, UPF2, ACVR1, RAPSN, VAV1, TRAF3IP2, IFNA1, CHRM1, NRG1, EIF4E, MRGPRX2, JAK3, ZNF382, TNFRSF8, TMEM184A,
EHF, MFN2, IL23A, SFRP5, JUNB, PDX1, BANF1, ZMIZ1, SMYD5, PROCR, FCGR2B, MMP10, PDCD1, PLSCR1, CBL, ERBB4, BMP4, PF4, FANCD2, AMH, NKX2-1, PPRC1, SMOC2, SS18, DUSP14,
RUNX1, CRY2, CD244, KAT5, ZBTB16, KLF2, USP41P, AR, HSP90AB3P, TBL1XR1, CCR4, EMD, MERTK, CYP7A1, GIP, UBE2I, MED1, KCNK2, TRPC1, FFAR3, MMP9, ERC1, SMARCA4, DNAH8, NDRG1,
PIK3CG, PDPK2P, CEBPD, FH, NDN, PROC, PDLIM2, IL6R, SAFB, ARIH2, CD38, ATF2, SYF2, CTF1, MEF2B, POU2F1, PML, MAZ, CD209, NCF2, LILRB1, GALP, DUSP1, RBM5, NLRP1,
VLDLR, LY6K, INS, LILRB2, FUT7, EP400, PTPN22, GNAI3, S100B, ARNT, IGF1, IL10, LPIN1, SMPD3, MCOLN2, PLP1, KIFAP3, WLS, TLE1, KDM6B, MMP2, TRAC, SOCS1, PDZK1, TYROBP,
PAF1, HIF1A, MAGEA10, PFN1, MXD4, TBP, ZNF281, MLXIP, B2M, RND3, DAB2IP, TAB1, DPH5, ITCH, ERN1, MYF5, LIF, USP18, NF1, TRPM2, DYNLL1, TNFAIP3, CCL11, KLRB1, EXOSC10,
SENP6, TNFSF14, PLK3, GDF9, FOXM1, MEF2C, SATB1, CDK5, NRIP1, CREBZF, GLIS2, IL17C, KRAS, IL9, N4BP1, MYOG, LIN9, BCL2L1, MEF2D, RNASEH2A, RANBP9, CTNNB1, EPHA2, CCL2, SLC1A2,
SRD5A1, ZBTB5, ADRA1A, PTX3, ATF3, MTDH, IGF2, INPP5D, AP1M1, WASH4P, MDM4, ADIPOQ, TWIST1, HOXA9, FOS, RNASEH2B, ROCK2, CCL18, C7, BACH1, GNB1, IRAK3, ABCB4, TNF, RNF11,
CHRM2, BPIFA1, RPS6KA4, ANXA1, ADM, CLPX, PTGER1, IFNA14, HDAC1, G6PC3, STMN1, KLF6, PBRM1, LUC7L3, SMARCB1, APOA1, PLRG1, TRA, TP53, POLD4, CD8B, PNPLA8, DDX24, PARG, ATF4,
PDK4, BRAF, ING5, CRKL, LGALS8, ELAC2, ZNF467, IL24, JUN, IFNGR1, E2F2, SMAD4, PMM2, APLN, DAGLA, TAX1BP3, MAP4, GABPA, FGF19, ELF4, EP300, RPL21, CSH2, ATP6AP2, WNT3A,
PRKACA, HSD11B1, MTA2, RNF126, CXCL2, CPB1, RPRD1B, BCAR1, CENPX, TRAIP, DNASE1L3, COCH, BCL10, CDT1, ATG16L1, SENP5, JAG1, FGFR3, FYN, FGF6, CCT5, IVNS1ABP, EPHB1, HBB, IFIT1,
ELK3, PIN1, ABCD1, PRSS3P2, NFATC1, ZFP36, LATS2, FABP5P3, CARM1, ACTN4, TP63, NLRP12, TGFB1, CPEB2, S100A9, FANCC, IBTK, PRSS2, SH3KBP1, TBX5, H1-6, POPDC2, PDGFB, LRPAP1, LRRK2,
NRG2, SFTPA1, ITGA3, CHRNA7, GATA2, C3, FGG, LILRB5, DCTN4, BTRC, ARNT2, GAL, RAB5B, VANGL1, XRCC5, CDK9, PROK2, REL, CASP1, FLT1, SLC9A9, F2R, BIRC8, MDK, TGIF1,
MAP3K3, HCAR2, NOTCH1, PLD2, SIRT1, CAMK4, TCF4, CD44, ERBB3, VIPR1, CD200, DDX17, RARB, OGG1, PPP2R3A, PDE4B, TRAF7, ARHGDIB, ADAR, PDE3B, AGTR1, RTN4R, KRIT1, CDK1, GNA14,
F2, IRAK2, AATF, PPP1R15A, CBFA2T3, GNL2, NUMB, PRC1, ATF1, TLR2, DCN, FAP, MECOM, RHO, CITED4, RACK1, HSPB1, MAGEA11, NR5A2, CASP4, CSF1R, S1PR2, DICER1, IL6, GPR183,
STAT1, TARDBP, UBE2E1, IRF5, DOT1L, NCF1C, POMC, CD163, ITGAV, PPP3CA, GALR2, SP1, EBI3, AIRE, SIGLEC11, PRKAR2B, NELFCD, ACVR2B, IL36B, RACGAP1, STX4, ID3, FOXP3, BMX, CD40LG,
PRDM16, H3C14, APOC3, TSC22D3, CLPP, TNFSF10, COPS5, PROK1, THPO, USP37, IRF9, IFNA5, EIF4EBP2, KITLG, HSP90AB1, RPS6KA5, BCL2A1, LILRA4, GPHB5, BSG, NGF, TRIM28, IL3, CYP27B1, CLEC4G,
KLK5, SAMSN1, ALOX12, TBL1Y, ID1, C5AR2, LRP6, FOSB, EGR3, PGAM1, KMT2A, ABCC9, HMGB2, ANGPT2, BRD4, IFNA10, CFTR, PILRB, APC, FLT4, GSK3B, PIK3R2, VEGFA, PLA2G2A, TXN,
SULT2B1, TLR7, RNF17, CELA1, MAFG, PLD1, CTSK, SOX11, ATF7, TOP1, MST1L, CNBP, RELB, HSF1, HTT, TPPP2, CCL8, CNR1, ASCL2, MYOD1, CCL3, AGR2, FOXL2, TP73, NCF1,
VDR, CHD4, SLPI, ACE2, TRIM24, TXNIP, SIRPA, ARHGAP21, FABP5, CAPN3, GNB2, PARK7, SIAH1, DEK, NSA2, CCN2, ING1, MAT2A, EZH2, NR3C2, MYBPC3, GFI1, IFNK, FZD9, TNFSF9,
ALOX15, GRB10, BRD2, NR1H2, C3AR1, ADORA3, RAP1B, ITGB1, RANBP10, FABP4, WRN, HMOX1, DOCK8, CCN1, OVGP1, KAT2B, CSF2, CST3, MXD1, WDR82, IL1R1, CCR6, CLEC10A, VTN, MAPKAPK2,
JAK2, MSR1, SMO, PIM2, BECN1, LEPR, CFB, CCL3L3, S1PR1, SREBF1, YBX1, CYB5R4, OGT, UCN, NPC2, TLX1, FLT3, CAMP, TNFRSF18, FGF4, CNP, YY1, NUMBL, GLI3, SIGLEC10,
MAPK14, ULBP3, ZNF451, CCL19, MAPT, NR1H4, COP1, NUBP1, PDE5A, SHC1, H3C13, MUC2, ZEB2, ADA, PF4V1, PLA2G2D, NT5E, RAB7A, ZBTB7C, PTPRT, NFIX, TREM1, B4GALNT1, PRDM2, ABCA4,
APP, TNFSF13, ZBTB17, EGR1, LPAR5, PKM, TYK2, RBPJ, BTNL2, MAP2K4, EBF1, PCM1, MAP3K8, CD14, GADD45B, BMPR1A, IL17RB, GABRG2, F12, PRKAG3, ADRM1, RPA2, BMP10, USF2, SETD7,
E2F5, TGM2, NELFA, RCAN1, ESR2, GAS6, TFDP3, BAX, CDC45, ATR, CDK5R1, SKP2, ADRA1D, WASH6P, AQP7B, S100A6, PDPK1, NDFIP1, SUPT16H, TRIM21, RAMAC, ATG7, TRPA1, PRKAA1, DAXX,
IFNA4, P2RY12, PTTG2, SIM1, IRF2, TBXA2R, MTOR, H1-2, CARD11, MYB, SFTPD, CSF2RA, RBBP7, RYR3, TIPE2, IFNA17, SKI, TRIM67, MIF, NPS, DEPTOR, ADAMTS12, IRS1, GNA12, IL15,
TASP1, TNFRSF25, IFNAR1, TNFRSF4, DCSTAMP, PTPN6, IGFBP7, MTBP, MAP3K14, IFNB1, ITIH1, LGALS1, EGLN1, ERBIN, DGKE, FCGR1BP, TRPV4, RPL19, BTG2, ABCA1, IL36A, DYRK1A, ADCYAP1, KLK4, C1QA,
MST1R, NFATC2, SSRP1, CLEC7A, PRSS1, PLG, SOCS3, TNFSF13B, ITGA5, LILRA6, KDM1A, STAT3, AKR1B1, PIK3CA, COMMD1, GAB1, KLHL21, B4GALT1, APBB1, CYLD, FCGR1A, KLKB1, RNF7, PLK2, ADAM17,
GAD1, CFLAR, GON4L, SOX1, NELFB, TNC, CD4, TNIP1, CGGBP1, NR1I3, PGAM4, IRF7, MRTFA, PTPN11, SALL2, HNRNPU, ITGA9, ERO1A, TBK1, KLF10, RNASEL, RPS20, MKNK1, GADD45A, NKX3-1,
KCNN4, CREBBP, SHH, BAK1, TCF3, BCL2L11, STAMBP, GMNN, MITF, LILRA1, DDIT3, NPC1, OLFM4, SCARA5, LAMA3, TNFRSF1A, HAND2, RAMP3, CCL13, PYCARD, CD80, TGFBR2, FASLG, MED6, XPA,
SH3GLB1, SAA1, HMGN2, LUM, PRDX2, IL21, POU4F3, TRIM8, HSPA9, ZYX, IRAK1, TNNI3, CALR, PRKDC, RBMS3, RXRA, FGB, CES1, L1CAM, YAP1, LPAR1, GTF2B, OMG, RAC2, RELA,
E2F4, PARP14, ARF6, MEMO1, MUC1, IKBKB, AMD1, ELAVL1, NTN1, EIF4B, CASP3, NTRK2, CCL7, CDH1, MLX, BACH2, XIAP, PRKCA, KHDRBS2, PRLR, BCL6, SLC4A1, TH, PCDH11Y, NCSTN,
STUB1, HELLS, EGF, GAS2L3, IL19, OXT, NR4A2, PLAT, RPL15, TRH, WNT3, CDK8, IKBKG, BLVRA, OGA, ID2, ELOA, NCR1, MKNK2, HRH1, RGS1, TFDP1, CSF2RB, RPS6KB1, VCP,
CORT, RTKN, DYNLRB1, LEF1, NFE2, CD69, TGFB2, ING2, SUMO3, IFNE, SCN7A, GDF15, FBXL17, MAX, ITGB2, UBE3A, FCER1G, CDK2, OLR1, POLK, PTPN2, CCL5, PSMB10, SLC16A3, HMGA1,
MAS1, GNA13, IL6ST, IFIT1B, PTGDR, IRF3, HOMER3, FURIN, PRDM5, CCN5, GATA1, CUBN, SCARB1, HIRA, RPSA2, SELENOH, WDTC1, CACNA1A, MDM2, TMEM139, PPARD, HDC, LCK, CLTC, MAP2K5,
UBE2K, CD70, EIF3I, MYADM, MMP13, FGFR2, DRD1, LDLR, BSCL2, ADRB3, NSD2, IRF1, MAGED1, IFNA21, CHFR, PTPRE, ISCU, F2RL1, XBP1, CYP1B1, SP2, MAPK8IP2, HSPG2, SERPINF1, PTGER4,
NOTCH3, SMAD5, AKIRIN2, WASH2P, CNR2, SCARA3, ATG5, HDAC3, TNFAIP8, NFIL3, TICAM2, FUS, HOXD3, CCR1, S100A4, MED21, IRF6, IFNA2, PLA2G2F, IGFBP3, ERF, MST1, ADAMTS5, PRKCZ, PON1,
SPINT2, ACER3, THRA, FAM3B, IL16, CBX5, SGPL1, IL33, NFAT5, GRM5, STING1, SOX2, NSMCE3, IFNA16, ABCB6, DHX8, SYK, EDN1, PLAGL1, FXYD1, TRIM38, NOS3, FHL2, LBH, RB1,
FOXO3, ITGA1, IL27RA, POU5F1B, C5, ADAM12, CYP2C18, TCL1A, CCR2, MYD88, CHADL, STAT2, CTSS, PRKAA2, SPIB, TNFRSF11B, GATAD2B, MMP14, ANXA2, KLF4, RLIM, NEK7, CHRNA3, PRKCE, KCNE3,
RPS25, FOXG1, NUP107, ARHGEF17, MMUT, ETV3, KLF11, PEX14, IRS2, NOS2, IFNLR1, MTTP, STK11, CFL1, EPOR, HADHA, IL22RA1, HMGB1, PIKFYVE, LY6E, ORAI1, SMC3, ZNF395, PCDH11X, CLOCK,
MED7, SOD1, PTGS1, IL2, PADI2, ZBTB7A, HRH3, VHL, MAPKAP1, IKZF3, PELI3, NLRC4, GPR132, WDR77, TSPYL2, RORA, CNTF, RPS6KA3, TFRC, PLA2G6, SMARCE1, GDF2, LYN, HSPD1, ELK4,
CUX1, EIF4G2, HOXB13, PCBP4, GPS2, RARA, APOE, YY1AP1, KL, IL36R, STK40, CDK4, GPNMB, SMARCA1, C1QTNF12, ADORA2A, PLA2G4A, THEM4, PRDX1, GTF2I, RC3H1, P2RY6, KISS1, GAPDH, DEPDC1,
NDUFS1, PARP1, STAT4, RAF1, SASH1, KIDINS220, NUPR1, COL18A1, TEAD4, TLR1, CSDE1, GPC1, IL13, GNA15, UCP1, ANKRD42, CARD9, BDKRB2, RHOB, CD8B2, P2RX7, MTPN, SUMO1, THBS1, PLK4,
RBMS1, HSF2, SLC29A1, PTPRR, GNAQ, CIP2A, HIC1, LAMA5, DLAT, CCL3L1, F7, EIF5AL1, PLCE1, SLC13A1, IL5, MAGEA6, PI4K2A, PYHIN1, TAL1, FGF7, PTPN1, PLCG2, DUOX2, RCOR1, NQO2,
HNRNPK, FCER2, CALCR, SERPINE1, FGF14, HOXC8, ERBB2, FCGR2A, CDC73, PIM3, CXCL3, IL9R, CALCA, WNT16, HDAC4, SP3, DDX5, LPL, BAG6, TRADD, NME2, SPRY2, RARRES2, RAC1, P2RY4,
TNIP2, EIF2S1, PCLAF, LTF, BMPR2, HUNK, CASP5, RPS6KA2, CAV1, CD28, RPS14, SPZ1, EGR2, RPL22, LMNA, CYP2C19, JUND, FOSL1, ANKS1A, ITGAM, MAPK3, MARK2, TRIM71, LY96, CRP,
PHB2, IL2RA, CLCN5, ECSIT, PIK3R1, FBXO32, CLIC1, RPSA, ETS2, TSC2, E2F1, RHOC, RAMACL, FBXO3, ITK, LAMP2, TEC, TRIM33, PTPA, FANCA, HIPK2, FCGR2C, CDKN2A, EDN2, ENTPD1,
LBP, CXCR4, PIAS4, THRB, PURA, TLR9, SMURF1, CLIC4, EPHX2, E2F6, FAS, PDE6B, IKZF2, ACKR2, YBX3, CDH5, MAP3K7, PPP5C, IL22, AKT2, PTGS2, SPDEF, HUWE1, PEX2, SDC1,
JAK1, GLI1, NFYA, PRF1, RAP1BL, FBXO42, KIF3A, TLR4, CCK, RPL11, SPP1, FANK1, DGCR8, GLI2, NBEAL2, FKBPL, BCAP31, AGTRAP, CHRFAM7A, XPO1, SGPP2, PSMB9, MAP2K1, IL1B, IL18,
AQP7P3, HMGCR, TAPBP, ENG, NRP1, TRAF5, PDGFRA, GATA3, CSF3R, TNK1, SH3GLB2, LONP1, ACBD3, GPR68, STRAP, ZBTB8A, VASP, TFEB, CSF1, ALOX5, ATIC, H3C15, VRK2, ZFYVE16, PGR,
NTRK1, MAPK15, PTTG3P, ATF6, SAA2, WNT5A, P2RY1, PDK2, MAP2K2, POLR2A, PPARA, FGFR4, TGFA, CBX4, CCL21, ZBTB14, NMB, EIF5A, TRAF2, C9, BMP7, SERPIND1, BMPR1B, FGF9, RIPK1,
SIRT6, CX3CL1, IRF8, NLRP2, FECH, PLEKHM1, KDR, FEM1A, VANGL2, LGALS3, PRCC, E2F3, ESR1, MRC1, INSIG1, NKX2-3, NCOA1, CHUK, ELL, PHLPP1, PLA2G2E, ASH1L, PRDX4, TNFSF12, B4GALT6,
ACVR1B, BDNF, DACH1, EPSTI1, RETN, CELF1, NAB2, ZBTB49, PTK2, KLF1, RORC, ABCB1, PPARGC1A, TSPO, TFAP2A, ACVRL1, INSR, NPVF, NPM1, NASP, LRP1, DDB1, PTGES3, NFKBIA, MNDA,
ST14, MMP8, CITED2, PTHLH, CBX3, FKBP5, IFNL1, NQO1, GDF10, AMBP, FLT3LG, MRTFB, FBXO25, SNAI1, EPN3, FGF5, PLAUR, PGRMC1, ELK1, ADGRF5, SP110, PSMB8, TRAF3, HAVCR2, NLRP7,
KDM2B, SELE, BCAS3, TAC1, SUCNR1, B3GNT2, NFYB, CAVIN1, ADRA1B, GIPR, CD160, EPAS1, PUF60, CISH, WASHC1, NFKBIZ, CD200R1, MAGEA3, SP100, REG3G, IL2RB, RET, RHOA, MLST8, ABL1,
MAPK12, OAZ1, AIMP1, DIABLO, AURKA, AREG, IL7, MAPK11, CNOT7, HMGN1, DUSP2, PIAS2, MYRF, NR1I2, MARCO, IFNL3, NGFR, GH1, NME1-NME2, EYA4, AEBP1, RBL2, TEK, SLC19A1, BMP6,
DCAF1, ZNF385B, CSNK2B, SNW1, CHEK1, CHRM3, IFNA7, IL27, PPT1, RICTOR, ERRFI1, HLTF, KNG1, AQP7, MECP2, PCBP2, HIF3A, NEK2, TICAM1, RUVBL2, GAB4, BCL3, GH2, IL1R2, TREM2,
MAPK10, STAT6, MT-ND2, IMPACT, IL17RA, PTK2B, RBCK1, RNF216, CREB1, PGF, COL1A1, DDB2, RB1CC1, FGF1, MAPK8, PRKG1, SLC52A1, UNC5B, GPD1, CR2, CHEK2, NFKB2, TCHH, COL1A2, RIPK2,
ACP1, MAP2K7, S1PR3, F10, CDCA7L, SMAD3, VEGFB, CX3CR1, CLEC4E, PPP2R5A, MAPK1, SRF, GNRH1, NFKB1, PTMA, GPR4, SRC, AGER, SLC15A4, USF1, TAF6, MED14, AURKB, HOOK3, SIRT4,
SLC7A11, SFTPA2, TGFBR1, DYSF, RUBCN, RETNLB, CXCR3, OSMR, ING3, CES1P1, RARG, ZNF184, SELP, RING1, DVL1, ITGA4, MBTD1, RUVBL1, HOXA5, CD5, SHARPIN, CRBN, ADIPOR1, GAST, FGF2,
SIN3A, GAP43, OSM, ASCC1, SMAD2, PRKN, NOXO1, TANK, TNFAIP2, ATM, CSK, NR1D1, APOA4, MYSM1, ZFAT, LILRA3, ADAM10, NR3C1, CSHL1, ITGB3, EGFR, IFNA8, AFP, RSF1, SOX6,
RALA, ARHGEF28, TNFSF11, SPHK1, PSEN1, ASAH1, MAML1, CD5L, JAG2, LCN2, NOX4, IL1RN, TYMS, COLEC12, IL18R1, TRNAU1AP, AHCY, DHODH, OSCAR, RNF20, CDX1, CYBA, MYBL2, NME2P1, VPS33B,
PADI4, VSIR, MAGEA4, NLRX1, HNRNPD, USP13, ANTXR1, CD86, PSMD10, HBD, PRL, TNFRSF1B, MOG, EGFL7, CD300LD, MVP, MUC16, TAF4B, NFKBIE, ETS1, AZGP1, INHA, TIMP3, AGT, PRKCB,
SMAD6, COMMD3-BMI1, PDZK1P1, POU5F1, ODC1, TAB2, CABLES1, PNN, RXRB, NOG, LTA, NRF1, PTGIR, USP20

Study: PMC9437808
